microRNA set: vesicle tethering complex (GO:0099023)
Species: Homo sapiens
Database: miEAA, GO Annotations indirect mature

microRNAs (5):
- hsa-miR-15a-5p
- hsa-miR-15b-5p
- hsa-miR-16-5p
- hsa-miR-195-5p
- hsa-miR-26b-5p
